Organism: Mus musculus
Source: Mouse Genome Informatics, Mammalian Phenotype annotations of single-gene genotypes

Genes whose perturbation gives this phenotype (2):
- Chd7 (chromodomain helicase DNA binding protein 7): Chd7<Ome>/Chd7<+> PMID:22539951
- Kl (klotho): Kl<ecalc1>/Kl<ecalc1> PMID:25860694

Phenotype: small stapes obturator foramen
reduced size of the central foramen (hole) located between the crura and the footplate of the stapes through which the stapedial artery passes
Identifier: MP:0030405
Synonyms: decreased stapes obturator foramen size; reduced stapes obturator foramen size; small intercrural foramen of stapes; small obturator foramen of stapes; small stapedial foramen
Parent terms: is a abnormal stapes obturator foramen morphology
